Organism: Homo sapiens
Source: Enrichr library HuBMAP ASCTplusB augmented 2022
Set type: marker genes of a cell type
Resource: https://hubmapconsortium.github.io/ccf-asct-reporter/

Genes (102):
KRT20, MUC2, RP11-270B14.1, RP11-270C12.3, RP11-270F18.2, RP11-270L13.1, RP11-270M14.1, RP11-271C24.3, RP11-271K11.1, RP11-271K11.5, RP11-271K11.6, RP11-272G22.1, RP11-272G22.2, RP11-272G22.3, RP11-272J7.6, RP11-272L13.2, RP11-272L13.4, RP11-272M24.2, RP11-272P10.3, RP11-273P3.1, RP11-274B18.3, RP11-274B21.1, RP11-274B21.12, RP11-274B21.13, RP11-274B21.2,
RP11-274B21.3, RP11-274B21.4, RP11-274B21.5, RP11-274E6.1, RP11-274E7.1, RP11-274E7.2, RP11-274J15.2, RP11-281B1.2, RP11-281H11.2, RP11-281J9.1, RP11-281O15.2, RP11-281O15.5, RP11-281O15.7, RP11-281P11.1, RP11-282M16.1, RP11-282M24.1, RP11-283C24.2, RP11-284B18.3, RP11-284H12.1, RP11-284L19.1, RP11-285A15.1, RP11-285M22.2, RP11-286B5.1, RP11-286H14.1, RP11-286H14.2,
RP11-286H14.4, RP11-286N22.8, RP11-287D1.3, RP11-287F9.1, RP11-287J9.1, RP11-288C17.1, RP11-288C17.3, RP11-288D15.1, RP11-288E14.2, RP11-288G3.3, RP11-288G3.4, RP11-288H12.3, RP11-288K12.1, RP11-289A15.1, RP11-289E15.1, RP11-289I10.2, RP11-289I10.3, RP11-289K10.1, RP11-28B23.1, RP11-28O3.1, RP11-28P17.3, RP11-290D2.5, RP11-290H9.2, RP11-290I21.2, RP11-290L1.4,
RP11-290L1.6, RP11-290L1.7, RP11-290L7.3, RP11-290L7.5, RP11-290O12.1, RP11-290P14.2, RP11-291C6.1, RP11-291H24.1, RP11-291L19.1, RP11-291L22.9, RP11-291O7.1, RP11-292B8.2, RP11-292I17.1, RP11-292K15.1, RP11-292K15.2, RP11-293A21.2, RP11-293B20.2, RP11-293B7.1, RP11-293D9.2, RP11-293F5.8, RP11-293G6__B.8, RP11-293I14.2, RP11-293K19.1, RP11-294C11.1, RP11-294C11.10,
RP11-294C11.11, RP11-294C11.3

Gene set: Large Intestine Crypt Goblet cell - Large Intestine
